PMC7061208-BMB-53-082 Supple2.xls-up S5637 Vs SV HUC 1-Unnamed 14
Homo sapiens, Enrichr library Rummagene signatures

Study: PMC7061208
Set type: gene sets mined from supplementary tables of open-access papers
Resource: https://rummagene.com/

Labelled up (193):
SETD5, TRAPPC4, LYPD6, IFNGR2, SLC39A6, HMGA2, ILF2, S100A2, PDE4D, HUNK, DCBLD2, AASS, PITPNB, PSME3, CAPRIN1, SMURF2, USP1, BANP, FMN1, ZNF652, NUP42, PPHLN1, ARPC4, CCDC88C, SNX11,
BIRC2, RCL1, POLR3C, OMA1, RAB3IP, PCNX2, PDZD2, CENPU, FANCD2, SERINC2, GUCY1A2, JADE3, ZBTB20, ENAH, PRB4, NHSL1, ENGASE, SFMBT2, MID2, VASH2, EMC3, NAV3, YAP1, OGG1, HAS2,
CCZ1, PRB1, RAPGEF5, SATB2, TFCP2, NALF1, PTN, CUX1, EIF3D, RNF38, PLEKHA5, ARMC1, RFX2, CTPS2, SLC37A3, FSCN1, BACH1, CD59, E2F3, PALLD, CACHD1, APOBEC3H, GFPT2, GREB1L, PTGES3,
EPHB4, PGAP1, TATDN3, ITGB4, NOX4, SULF2, ATPSCKMT, TNFRSF21, PSD3, ITGA3, ANXA6, CDYL2, KIAA1549L, PRSS12, LPAR1, HDGFL3, PDIA3, SMO, THBS1, APOBEC3G, EEF2, LPAR3, KDM4B, SMURF1, TFDP2,
SIAE, SLC9A8, DNMT1, AGAP1, APOBEC3B, APOBEC3D, FOCAD, PRH1, SCLT1, NUP107, FAM193B, BACE2, PRH2, DNAJB6, ATG7, PRB3, PRB2, INO80, UHRF2, CDK14, TBCD, ITPKC, CNN2, PPARG, TMSB4X,
SMN2, GRB10, PHF12, TNS3, AGO2, USP3, CDKAL1, PTPN12, MAP3K5, MMD, FNDC3B, RAD23B, FOSL1, SNX6, KRT7, HIPK2, SMN1, UBE2F, BNC2, NECTIN1, ZNF670, RBMS2, BMAL2, CLK1, TADA2A,
WDR70, MTMR14, TRIO, PRPSAP1, TAF15, TTC39C, CRACD, RTEL1, ETV6, MAP3K4, CCZ1B, GLIS3, ZNF646, PICALM, PTPRG, FADS2, DENND2B, WDR41, GPR137B, NID1, FBN2, ERN1, ACOX1, RNF19B, FAM53B,
ME3, ZNF608, ZNF532, PLEC, CFLAR, UBAP2, NFX1, RICTOR, FUT8, APOBEC3F, MBTD1, RASGEF1B, IRAK2, STAT6, SLC22A3, FAM120B, PTPRK, PCCA
